# hyphal cell wall

Organism: Candida tropicalis MYA-3404
Source: Gene Ontology annotations
Aspect: cellular component
Evidence codes: IEA electronic annotation

The cell wall surrounding a fungal hypha.

Genes annotated directly: located in, IEA (58):
ADH1, ATP1, CDC19, CRH11, CSP37, CTRG_00142, CTRG_00352, CTRG_00473, CTRG_00477, CTRG_00478, CTRG_01132, CTRG_01856, CTRG_02226, CTRG_02543, CTRG_04948, DAL81, DDR48, EBP1, ECE1, ENO1, FBA1, GPH1, GPM1, HSP70, HSP90,
INO1, IPP1, MET15, MET6, MP65, PDC11, PGA4, PGA62, PGK1, PHR1, PHR2, PLB5, PRA1, PST2, PTH1, RHD3, RPL23A, RPL38, RPS1, RPS14B, RPS20, RPS3, SAM2, SSA2, TAL1,
TDH3, TEF1, TEF2, TOS1, TPI1, UTR2, WH11, XYL2

Identifier: GO:0030446
Parent terms: is a fungal-type cell wall
